GO term: V1B vasopressin receptor binding
Species: Mus musculus
Database: Gene Ontology annotations
Description: Binding to a V1B vasopressin receptor.
Identifier: GO:0031895
Parent terms: is a vasopressin receptor binding
Aspect: molecular function
Evidence codes: IEA electronic annotation; ISO sequence orthology

Genes annotated directly (1):
- Avp (arginine vasopressin): enables, ISO; IEA
